PD144733
Homo sapiens, Probes & Drugs

Targets (4):
- FTL (ferritin light chain): biochemical pActivity 4.5
- GAA (alpha glucosidase): biochemical pActivity 4.5
- L3MBTL1 (L3MBTL histone methyl-lysine binding protein 1): biochemical pActivity 4.6
- RORC (RAR related orphan receptor C): biochemical pActivity 4.9
